Organism: Schizosaccharomyces pombe
Source: Gene Ontology annotations
Aspect: biological process
Evidence codes: IC inferred by curator; IEA electronic annotation; NAS non-traceable author statement

Genes annotated directly (2):
- ppk29 (Ark1/Prk1 family protein kinase Ppk29): involved in, IC; IEA
- ppk30 (Ark1/Prk1 family protein kinase Ppk30): involved in, IC; IEA

Genes annotated directly: involved in, NAS (46):
- acr1 (RNA polymerase I upstream activation factor complex subunit Acr1)
- asp1 (inositol hexakisphosphate kinase/inositol pyrophosphate synthase)
- atg1 (autophagy serine/threonine protein kinase Atg1)
- bir1 (survivin Bir1)
- cdk11 (Cdk11-cyclinL compex kinase subunit Cdk11)
- cdr1 (serine/threonine protein kinase (NIM1 family) Cdr1/Nim1)
- cka1 (serine/threonine protein kinase Cka1)
- clg1 (cyclin Clg1)
- crs1 (cyclin Crs1)
- efc25 (Ras guanine nucleotide exchange factor efc25)
- ekc1 (protein phosphatase regulatory subunit Ekc1)
- fcp1 (RNA polymerase II CTD phosphatase Fcp1)
- kcs1 (inositol polyphosphate kinase)
- lkh1 (dual-specificity)
- map1 (DNA-binding transcription factor, MADS-box Map1)
- mik1 (M phase inhibitor protein kinase Mik1)
- nem1 (Nem1-Spo7 phosphatase complex catalytic subunit Nem1)
- nem2 (protein phosphatase regulator Nem2)
- oca2 (serine/threonine protein kinase Oca2)
- pch1 (P-TEFB-associated cyclin T Pch1)
- pom2 (DYRK family protein kinase Pom2)
- ppa1 (serine/threonine protein phosphatase PP2A catalytic subunit Ppa1)
- pph3 (serine/threonine protein phosphatase)
- ppk13 (serine/threonine protein kinase Ppk13)
- ppk14 (serine/threonine protein kinase Ppk14)
- ppk15 (serine/threonine protein kinase Ppk15)
- ppk16 (serine/threonine protein kinase Ppk16)
- ppk22 (serine/threonine protein kinase Ppk22)
- ppk24 (serine/threonine protein kinase Ppk24)
- psl1 (pho85 family cyclin)
- psy2 (serine/threonine protein phosphatase PP4 regulatory subunit 3 Psy2)
- puc1 (G1 cyclin Puc1)
- reg1 (protein phosphatase regulatory subunit Reg1)
- rem1 (meiosis specific cyclin Rem1)
- rtr1 (RNA polymerase II CTD phosphatase Rtr1)
- sds21 (serine/threonine protein phosphatase PP1 catalytic subunit Sds21)
- sds22 (serine/threonine protein phosphatase PP1 regulatory subunit Sds22)
- sds23 (protein sds23)
- skb15 (p21-activated protein kinase inhibitor Skb15)
- SPOM_SPBC1271.03C (NLI-interacting factor-like phosphatase family protein)
- SPOM_SPBC17A3.06 (phosphoprotein phosphatase)
- ssu72 (RNA polymerase II CTD phosphatase Ssu72)
- suc1 (cyclin-dependent protein kinase regulatory subunit Suc1)
- vps15 (serine/threonine protein kinase Vps15)
- ypa1 (type 2A protein phosphatase regulator)
- ypt4 (GTPase Ypt4)

Genes annotated directly: involved in, IC (6):
- ppk38 (Ark1/Prk1 family protein kinase Ppk38)
- syt22 (guanyl-nucleotide exchange factor)
- prp4 (serine/threonine protein kinase Prp4)
- nif1 (SEL1/TPR repeat protein, protein kinase inhibitor Nif1)
- hri1 (eIF2 alpha kinase Hri1)
- hri2 (eIF2 alpha kinase Hri2)

Further genes annotated to more specific terms (284):
ahk1, amk2, arf6, ark1, ase1, bip1, bit2, bit61, bub1, bub3, bxi1, byr1, byr2, cap1, cbs2, cdc11, cdc13, cdc14, cdc2, cdc25, cdc42, cdc45, cdc48, cdc7, cdr2,
cds1, cdt1, cek1, cgs1, chk1, cif1, cig2, ckb1, ckb2, cki1, cki2, cki3, ckk2, clp1, cmk1, cnb1, cpc2, crb2, csk1, ctp1, cyr1, dbl3, dcr2, der1, dfp1,
dma1, dom34, dsc1, dsc2, dsc3, dsc4, dsc5, dsk1, dss4, ecm33, elg1, eme1, erm1, ero11, ero12, etd1, gcn1, gcn2, gdi1, gef2, git1, git11, git3, git5, git7,
glc8, gpa1, gpa2, gsk3, gsk31, gti1, hbs1, hhp1, hhp2, hrk1, hsk1, hsp90, hta1, hta2, hus1, igo1, iml1, ire1, ksg1, ksp1, lam1, lam2, lam3, lam4, lcb4,
mad1, mad2, mad3, mak1, mak2, mak3, mam2, map2, map3, mcs4, mdb1, mde3, mek1, mfm1, mfm2, mfm3, mip1, mkh1, mks1, mob1, mob2, mor2, mph1, mpr1, mrc1,
mre11, mrs6, mug27, mus81, nak1, nbs1, ncs1, nnk1, nro1, oga1, orb6, otu1, pac2, par1, par2, pas1, pat1, pck1, pck2, pdk1, pef1, pek1, pik1, pik3, pim1,
pit1, pka1, pkd2, plc1, pld1, plo1, pmk1, pmo25, pmp1, pom1, ppb1, ppk11, ppk18, ppk25, ppk31, ppk33, ppk6, prz1, psk1, ptc1, ptc2, ptc3, ptc4, pyp1, pyp2,
pyp3, pzh1, rad1, rad17, rad24, rad25, rad26, rad3, rad4, rad50, rad9, ras1, rbd2, rcn1, rdi1, rfc2, rfc3, rfc4, rfc5, rga1, rga10, rga2, rga3, rga4, rga5,
rga6, rga7, rga8, rga9, rgf1, rgf2, rgf3, rgs1, rhb1, rho1, rho2, rho3, rho4, rho5, ric8, rqh1, rum1, sbp1, scd1, sck1, sck2, scp1, set9, sfr1, shk1,
shk2, sid1, sid2, sid4, sin1, skb5, ski2, ski7, slp1, sog2, spa2, spc7, spg1, spk1, spo4, spo6, SPOM_SPAC1687.17C, SPOM_SPAC16E8.13, SPOM_SPAC18B11.11, SPOM_SPAC6B12.13, SPOM_SPBC16E9.02C, SPOM_SPBC3F6.01C, SPOM_SPBPJ4664.02, sre1, srw1,
ssp1, ssp2, ste20, ste4, ste6, ste7, stt4, sty1, swi1, swi3, tap42, tco89, tea1, tea3, tea5, tel1, tip41, toc1, tor1, tor2, tpx1, tsc2, ubc4, ufd1, wat1,
wee1, win1, wis1, wis4, wsc1, yih1, ymr1, yos9, zds1

GO term: signaling
The entirety of a process in which information is transmitted within a biological system. This process begins with an active signal and ends when a cellular response has been triggered.
Identifier: GO:0023052
Synonyms: biological signaling; signaling process; signalling
Parent terms: is a regulation of biological process
Child terms with annotated genes: signal transduction (286); cell-cell signaling (4)
